GO term: mitotic telomere maintenance via semi-conservative replication
Species: Gallus gallus
Database: Gene Ontology annotations
Description: Any telomere maintenance via semi-conservative replication that is involved in mitotic cell cycle.
Identifier: GO:1902990
Parent terms: is a telomere maintenance via semi-conservative replication; is a mitotic cell cycle process
Aspect: biological process
Evidence codes: IEA electronic annotation

Genes annotated directly (3):
- DNA2 (DNA replication helicase/nuclease 2): involved in, IEA
- PCNA (proliferating cell nuclear antigen): involved in, IEA
- RTEL1 (regulator of telomere elongation helicase 1): involved in, IEA
